Alloxazine
Homo sapiens, DSigDB

Evidence: PubChem bioassay activity

Targets (6):
- MRGPRX1 (MAS related GPR family member X1)
- CYP1A2 (cytochrome P450 family 1 subfamily A member 2)
- HCRTR1 (hypocretin receptor 1)
- BCL2L1 (BCL2 like 1)
- MCL1 (MCL1 apoptosis regulator, BCL2 family member)
- PABPC1 (poly(A) binding protein cytoplasmic 1)
